Organism: Homo sapiens
Source: Harmonizome dataset GO Molecular Function Annotations 2023
Set type: molecular function
Association: gene-molecular function associations from curated gene annotations
Measurement: association by literature curation

Genes (847):
RAD23A, TIMELESS, RAD51AP1, PSMC3IP, IGHM, DNTTIP1, DLX4, NFIB, H1-1, FOXS1, PLAGL1, MEIS1, SRRT, POLR2H, H1-2, RFX5, DPEP1, TOX2, GLYR1, BATF, ZNF76, TAF4, SMC6, BRCA2, RNF4,
DNASE1L1, LRRFIP1, FEN1, ZNF638, SNRPA, H2AB3, CHRAC1, PARP2, THRAP3, ZNF22, H2BC13, H1-10, PROX1, CALCOCO1, SMC3, PDS5B, MAU2, H2AP, RELA, IRF7, RPL6, TOP1, ZGPAT, HROB, MCM8,
H2AZ2, SPATA24, ZNF274, TFAM, MACROH2A1, H1-6, EGR1, GATA4, NR6A1, H2AZ1, MRE11, RFX3, PSG1, SPI1, CBX1, RTF2, GRHL3, NPAS2, FOXA1, H2BW1, ZNF513, THAP1, ARID5A, ZNF146, TIGD6,
HMGA1, CEBPB, MCM3, KDM6A, FSCN1, ETV5, MCM9, CHD2, GSX1, TBX21, RAG1, CCDC25, SLPI, WDR76, H1-0, GTF3C6, EZH2, MYOG, H2AJ, DNASE2, PGBD1, HMCES, ZBTB18, MSH4, MAP1S,
SOX1, SYCP1, PMS1, CGGBP1, NR5A1, MYRFL, YBX1, JMJD1C, SOX2, MLF1, TOPORS, PLAGL2, DTD1, RAD52, TCF4, H2AC18, IRF6, HOXA5, RFX2, H1-4, TSHZ3, HMX1, NR2C2, RUVBL2, H2AC13,
TP63, MSH2, HMGB4, TIGD5, NR4A1, SNAPC4, POLRMT, POLG, HMGB1P1, UTY, RPS3, SP6, BMAL1, MAEL, NLRP1, DMBX1, PAX6, SNAPC1, PNKP, GTF3C4, RNF11, GTF3C2, MCM4, STAT3, MSL3,
IRF1, H1-5, SAFB2, PCBP2, SHOX, KIN, NUFIP1, CDC45, ZNF224, TFPT, MELTF, LEF1, HOXA7, E2F4, RBMS1, MRPL36, CHCHD2, CENPB, PER1, BANF1, HIF1A, TBX6, HSF1, DDX11, INSL3,
SURF6, SOX3, APP, KDM3B, TBX3, HESX1, H2AC12, SOX21, CREBBP, MAX, PPARD, ZBTB16, ZNF496, RAD51D, REXO4, PAX2, YY2, PPARGC1A, MTF2, DDIT3, RBM6, FOXO4, TSHZ1, SAMHD1, NANOG,
FOXP3, MAFB, MECP2, SUZ12, SMAD3, ILF2, TET1, USF2, TDP1, FOXC2, RAD51, ZMYND11, SMARCA4, SIRT6, ELK4, NABP1, ARID1A, ZSCAN10, CUX2, APLP2, CENPX, SAFB, RBM5, RFC3, KLF2,
IGF2BP1, SSBP1, CHD3, TCF7L2, NEIL3, POU3F2, ANG, ERCC2, ZMYM4, POLQ, HOXB2, SPDEF, TIGD4, NME2, MEIS3P1, POLR3F, FOXH1, ZFPL1, TBX4, H2AC7, DNASE1, POLR2G, SMAD2, EOMES, SUPV3L1,
CIITA, FOXD1, HMGA2, JCHAIN, TSN, TFCP2, FLI1, FOXA2, PMS2, ING2, EME1, NKX2-1, ZNF350, ZNF148, SPHK1, COLEC11, UNG, KDM2B, PRDM9, PTF1A, FOXF2, SPO11, NR4A2, DCLRE1A, RPA2,
CRY1, POU5F1, NFE2, TCF3, H1-7, ATF6, POU2F3, ERCC3, PGR, H2BC21, SP7, CTC1, FMR1, VENTX, H2BC17, CBFB, ARID4A, TIGD1, FOXC1, DLX3, MEIS2, SMARCB1, POU2AF2, ZNF451, CRLF3,
BRCA1, MBD3, LYAR, MEOX2, ZNF7, IFI16, PAX8, SYCP2, MSX2, ZNF223, ZKSCAN3, ATF4, FOXJ1, XPC, ZNF316, SNAPC3, MSH5, ZBTB49, IRX1, CAMTA2, PPARA, KDM5A, SMC1B, MAPT, MCM2,
FOSB, GTF3C3, ZNF263, BCLAF3, DDX3X, H2AC1, ZNF438, DNASE1L2, RAD51B, TP53, WRN, PURB, POLL, CNBP, ZNF8, TCFL5, EGR4, NR5A2, TSG101, KHDRBS1, ERF, CDKN2AIP, GRHL1, PALB2, FOXB1,
CAMSAP3, KDM5B, NFYA, DNMT3A, MBD4, PRKDC, IGHMBP2, RAD51C, XPA, CREM, SCX, HUWE1, MSH6, ASCL3, ZNF268, FUBP1, SMC5, ISL2, PAGE4, BARX2, H2AX, HINFP, DRAP1, FOXL1, LIN9,
TCF7L1, CDK9, POU2F1, BCL6, NR2F6, SLTM, ZCCHC3, H1-9P, PRDM16, SOX14, FOXG1, WBP2, ACR, LHX3, H1-8, EPAS1, CEBPG, NOBOX, SOX12, HMGN1, ILF3, H2BC3, FOXO1, AHR, ZBTB32,
HOXB1, REPIN1, DENND4A, RPS15, RAD50, GTF2A1, TSNAX, HDAC4, MMS22L, SATB1, YY1, ARID3B, LONP1, H2AC25, BCLAF1, ZNF174, NUCKS1, XRCC4, RPS27, OASL, GATA3, ZBTB33, EGR2, SIRT3, BAZ1A,
SHOC1, RC3H2, ZBTB7A, CSRNP2, ZNF239, GTF3C1, MECOM, NKX2-8, NCBP2, NKX3-1, WDR48, XRN1, TRIM26, ZNF84, RAD23B, XRCC6, CXXC5, SMARCA5, BPTF, DNMT3L, TREX1, DCLRE1B, TFAP2C, LYL1, NR2E3,
SERPINA3, ETS1, EHF, TOX4, FAM111A, MCM7, GATA1, HDAC2, MCM6, NFYB, CENPS, CEBPA, MSH3, GZF1, CUL4B, RADX, RBBP8, MLX, SMARCA1, TDP2, SCRT1, POLA1, ARNT, DEDD2, TREX2,
ALB, RARA, MPG, EZH1, ESX1, DDX60, DHX9, NR1H4, PQBP1, POU2AF3, SUB1, DEDD, ARID3A, TIGD2, PARP4, CLOCK, CTCFL, HP1BP3, TOP3A, ABL1, GTF3C5, SOX13, H2AC6, HMGB1, ZBTB4,
MNDA, SWSAP1, PATZ1, GTF2H4, CALR, TOP2A, MYCL, POLE, MAFK, CLSPN, SSBP2, H4C7, SETMAR, GLI1, ZNF219, ARID3C, INSM1, HMGB2, SOX10, E2F1, RAG2, HEY2, ZDHHC1, MORC3, SBNO1,
PBX4, H2AC20, TAF1, HOXB13, KMT2D, ZNF300, USF1, JRK, JMJD4, GLI2, TLX2, TFAP4, DDB1, ALX4, DNASE1L3, GSC2, CHD7, XBP1, LHX4, ATF5, STAT1, ERCC1, TWNK, NBN, CGAS,
AIM2, TOX, SMARCA2, TRL-AAG2-1, OSR2, CHD1, NEUROD1, CRY2, YAF2, SMAD4, HSPD1, SREBF1, PRDM5, ZNF43, IRF4, ANKRD1, ZNF341, SFPQ, POGK, H2BC9, PGBD3, PGBD2, AIFM1, OTP, MTERF1,
KLF12, THRB, TAF12, ZNF395, HOXA1, SOX9, HES7, KDM6B, MCM5, NFYC, SMARCAD1, NKX2-5, FANCG, PARK7, ZNF423, SIM1, TERF1, TAF6L, POLG2, SBNO2, SP4, ZIC4, DHX36, TNP1, IKZF1,
SPTY2D1, TERT, PCID2, FOXP2, HES1, HOXA13, TFAP2A, SMC1A, CSRNP1, MYCN, KDM3A, IFIT5, ETS2, RPA3, POU6F1, CTCF, H2AC8, CR2, QRICH1, CSRNP3, IRF5, MBD6, ZBED1, JRKL, TOX3,
ESR2, IRX2, HMBOX1, ZNF672, WBP11, FOXE1, HIC2, HR, CYP27B1, NR1H2, TBX1, H2AL3, TSHZ2, ERCC5, DCLRE1C, TBX22, ZBTB14, BCL2, ESRRB, EP300, RXRA, ZIC2, ZFY, RYBP, HLX,
TAF9, POLE3, HNF1A, ZNF787, NTHL1, DNA2, GET1, THAP9, CHD8, CDT1, SOX6, NFATC2, ERCC6, POU4F1, PBX1, FOXK2, PCBP1, APEX1, H2BW2, MCM10, C1D, RARB, NR4A3, WBP2NL, BLM,
HNRNPA1, OGG1, IRF2, DDB2, ACTN4, RTF1, DNMT3B, CAMTA1, H2BC14, STON1, CREBZF, ESRRA, ERCC4, TIGD7, CHTF18, NHEJ1, FBH1, FOXL2, ZNF24, SRY, MYBBP1A, FOXE3, ZNF140, HNF4A, MEOX1,
RARG, RPA4, ZMYM3, FOXF1, TARDBP, MEN1, ZNF675, DMC1, TBX5, GRHL2, H2AB1, MLXIPL, NR2C1, MMP12, HHEX, SOX15, MEIOB, PAX3, PHF19, CENPC, TLR8, H2BC11, TIGD3, RPL7, TEAD1,
FOXI1, SDE2, HNRNPU, CCNT1, WT1, CHD6, PCNA, ATAD5, AUNIP, TINF2, MTERF2, TRIM28, H2AC15, PRDM2, AIFM2, EGFR, APTX, MBD5, INO80, POU2F2, CUX1, ZNF3, IRF3, SECISBP2, MYC,
IMPDH1, SIM2, MEF2A, TAF6, THAP11, KLRG1, NFE2L2, PURA, JUN, SETX, TRIM16, NR2F1, HIC1, NEUROG3, E2F2, SOX8, POU3F1, H2BC8, JUNB, ERG, FUBP3, RNF138, POLR3C, LIG4, MAFF,
HIVEP2, EXO1, PTBP1, ZIC3, MACROH2A2, RPA1, FOXO3, PAX4, NR1H3, ZNF711, HMGB3, TAF4B, LENEP, RHOXF1, TFAP2B, SIX1, PYHIN1, GCM2, H2AC21, SPRTN, PPARG, FOXD2, NRL, GCM1, CHD4,
NUPR1, MYRF, NR2F2, PARP1, POU3F3, ENDOV, ZBTB22, XRCC5, ZNF281, RORA, MLH1, TAL2, H2BC15, NKX6-2, CHCHD2P9, NABP2, CDC5L, IKZF3, POLD1, RFC1, E2F3, SNAI2, SSB, RBPJ, ZC3H12A,
DNMT1, ATRX, ZMYM6, NKX6-3, PHF1, POLR2A, TDG, FOXD4, PRDM7, ARID5B, H1-3, RAD18, HOXD13, KAT6A, NLRP3, ZNF35, TBX2, SAP30L, FOXJ3, TIPIN, H4C9, ZNF292

Set: DNA binding
Any molecular function by which a gene product interacts selectively and non-covalently with DNA (deoxyribonucleic acid). (Gene Ontology, GO_0003677)
Link: http://amigo.geneontology.org/amigo/term/GO:0003677
